Organism: Homo sapiens
Source: ChIP-Atlas target genes
Method: ChIP-seq peaks within 5 kb of the transcription start site, averaged over public experiments; at most 1,000 genes are listed

Genes ranked by mean peak score (1000):
DNAJB4, WDR74, GADD45B, PRRG2, NOSIP, MTRNR2L1, BAIAP2, NXF1, PNP, GPHRA, NET1, OAT, RINT1, ITPR1, POLR2C, BTG1, SLC2A3, PLAG1, CHCHD7, LRPAP1, GPHRB, CYCS, B2M, AFF1, GTF2B,
FAM53C, CDC25C, COXFA4, TSPYL2, VAMP1, RSRP1, TM2D1, SKP1, SERPINB9, POLR2J3, GINS4, RETSAT, IER5, FSCN1, ZNF92, TMBIM6, AARS2, CALM1, ARL15, ZNF280A, KDM4A, ATP1B3, TTC1, IMPA1, CTNNB1,
P4HA1, STK17A, SNAI1, DYNLL1, KPNA5, CSRNP2, HIF1A, RPS26, LSR, KCTD7, IFRD1, RARS1, DNAJC25-GNG10, DNAJC25, HYCC1, TMEM107, KANSL2, ZNF440, SOD1, RND1, FAM135A, ASH1L, MTERF1, TNRC6B, NDUFA12,
JPT1, THADA, RNF141, SF3B5, DBT, TFRC, SLC25A3, ANO10, ABHD5, RPS4X, TAF8, CCND3, DNAJA1, APTX, WDR47, SACK1D, TIPARP, DHX9, POLR3D, DBR1, UBB, PCLAF, RPS20, POLR1F, ACSL3,
GTF2H3, EIF2B1, FOS, NOB1, ATF3, FER, GLO1, C9orf85, ABHD17B, TTI2, INTS5, NDUFAF1, CTH, TBL2, LRIF1, MTRFR, SSBP1, XKR9, LACTB2, UBE2D1, HSPA1B, SIRT1, GABRE, WSB1, ARL4A,
MYLIP, TBCE, PTPA, NSRP1, CRAT, MED4, AHCTF1, RBM28, CNOT4, SAV1, CDC6, APLP2, WDR70, ARL6IP1, NUFIP2, RBM45, PDE11A, MOCS3, DPM1, SESN2, RIDA, POP1, KLHL15, TECR, DNAJB1,
RBBP5, NOCT, HSPA1L, HSPA1A, RBMX, TMEM183A, POLG, ZNF878, RPL5, RMDN1, DPY30, GTF2H5, RPS27, RAB13, PRPF40B, STMN1, SLC26A8, MAPK14, EMSY, CDK1, KMT5B, SPTAN1, KLHL8, EXOC4, CCNC,
NOL10, RNF19B, ATP5F1B, RNF34, GOSR1, USP42, LRCH4, FBXO24, POLDIP3, CDK12, AMD1, PRDX1, ZNF23, TRA2B, NABP1, RTN3, CCT2, MTF2, PITRM1, RAB11FIP1, RGS2, RPL24, PACSIN2, SDE2, ORC5,
EIF2D, TMEM209, SSMEM1, NAT1, PRR12, ACBD3, LRCH3, SDCBP, BRK1, PSAP, EHD1, COA6, PGRMC1, SPIDR, TRAFD1, HPS5, GTF2H1, ZNF248, UQCRB, MIIP, MAPK8, GPN1, CCDC121, TRIM25, GFOD2,
UBE2A, TNPO1, HLA-E, SWI5, GOLGA2, SLC25A16, STXBP3, GLG1, ZNF627, SRSF7, SGK1, MRPL39, RAB3GAP1, XPO5, POLH, JUNB, CCS, CCDC87, ZNF714, PSMD4, NRBF2, SLC5A3, PARP2, MRPS6, TEKT2,
PTPN12, ADPRS, MRPL10, LRRC46, ASNSD1, ASDURF, KCTD2, ATP5PD, FXR1, SLC1A5, KATNBL1, TFAM, GCH1, WDR48, SCN11A, TUBD1, RPS6KB1, HM13, SSB, PTDSS1, MTERF3, SKA1, PTPN1, EGLN3, NPRL3,
KDM4D, CWC15, BZW2, ANKMY2, PPP1R2, POLR2J2, SLC16A1, DGAT1, ZNF891, ZNF10, UTP6, SDC4, SGF29, PPP1R8, NOL11, MAP3K7CL, CSNK1G3, CCT8, INTS2, CENPC, ZNF326, PRPF4, CDC26, HEATR5A, H4C3,
H1-6, ZNF253, ERV3-1-ZNF117, ERV3-1, RNASEH2A, PRDX2, USP28, DIABLO, HSP90AA1, TMX1, SRSF5, PABPC1, SDHC, MPZ, NASP, ZFAND5, TTC4, SLC30A6, TRA2A, KATNA1, RPL38, HACL1, DNTTIP2, BTD, NEK1,
DCPS, TAS1R1, NOL9, CITED2, SRBD1, NQO2, MRPS33, TBC1D22A, GLUL, RPL6, INTS6, DCP1A, SLC25A4, PARK7, CLTA, TNFSF9, TANK, CCNG1, VCL, OS9, SYP, CLSPN, UBR2, SIKE1, TMEM238,
RPL28, PPP1R15A, PLEKHA4, CWC25, ZNF622, SLTM, TTPAL, MMADHC, CYB5R4, FBXW2, AGK, RPL22L1, ERN1, UBE2S, NFXL1, VDAC3, KIAA1958, HSDL2-AS1, VMP1, PTRH2, HES6, TUFT1, MTIF2, RPS15, RPL34,
ZNF442, RPL11, RSPH3, TUBGCP5, RPS3A, VTA1, NMBR, ATP6V1B2, OSBPL8, MKRN2OS, MKRN2, CRBN, MTMR2, UBE4A, BPTF, PABPC4, RBM14-RBM4, RBM14, PIK3R3, MRPS10, MPI, C11orf65, GTF2A1, ATP5MF-PTCD1, ATP5MF,
RPL26, RFC5, ATAD2, TOP3B, MRS2, GNL2, TARS3, WDR75, FAM117A, BMS1, ZNF425, ZNF398, UQCC2, RPS27L, ALDOC, MARCHF7, RPL35A, DRC9, AQR, BRAP, ACAD10, JMJD1C, RPS6, PDCD6IP, RPL15,
RC3H1, NKIRAS1, H4C11, DDX3X, TATDN1, RABGGTB, NDUFB9, ZBTB4, YWHAE, SLC35G6, POLR2A, TRMT1L, SWT1, PSMD5, HMGCL, CBFA2T2, YWHAG, ABCD4, NOP58, LZTR1, TAF2, CCDC88A, KIF5B, CAVIN1, SSR3,
PDCD6, TAOK3, SUDS3, NCOA4, SEC22B, IPO7, SLC26A2, ZNF18, NMNAT1, LZIC, MED21, ETFA, RPTOR, SPTSSA, SAP18, GOLGB1, TPI1, LLPH, BORCS5, SLC33A1, RPS10-NUDT3, RPS10, TMX4, ARHGAP39, TMOD3,
RPSA, OAZ1, C19orf48P, RPS7, HNRNPAB, ZNF280C, RBM25, BAMBI, NECAP2, MTRNR2L2, MSH3, MKLN1, DHFR, ATRN, TSTD3P, H2AX, POLR2D, FAM149B1, ECD, CDC23, TMEM260, WDSUB1, TSFM, TOMM5, TMSB10,
RCN2, MTHFD2, ARPC1A, USP53, CEP85, FEM1C, UGGT1, UAP1, ASMTL, TMEM242, BSG, ALG1, PAF1, NCAPG, XRCC2, IKZF5, ACADSB, PARL, TANGO6, CSKMT, COPB1, C11orf98, PSMA5, VPS72, TJAP1,
SMC2, PAPOLG, ZNF468, TAF15, RPL32, HBS1L, NARS1, DYNC1H1, CHMP1B, SDHAF3, RPS3, NUP205, FH, C5orf24, C21orf91, TGDS, TAMM41, FAM120B, TCTA, RHOA, NAA35, BUB1, RPL17-C18orf32, RPL17, CCDC15,
SZT2, MED8, DNAJC24, DCDC1, TARDBP, MNMIP1, NGRN, UGCG, SNRPB2, NUDCD1, TSPAN4, POLR2L, LRPPRC, MAD2L1BP, FAM3C, CDC5L, TMEM14B, EIF2AK1, DDX19B, AARS1, NAE1, C1D, FAM133B, ZNG1A, KIAA1191,
ARL10, RERE, NUP133, MMAA, STOM, PTPN2, GOSR2, SARAF, UFL1, BUB3, SF3B4, KNTC1, GNAI3, ARF4, SKA3, MRPL57, RLIG1, TRMO, TAF12, TIMM17A, POLR2J, STARD4, SAR1A, PYURF, PIGY,
HERC3, COX7A2, BTBD1, ETS2, ZNG1E, SLC12A6, NUTM1, NOP10, HMGB2, SS18, IER5L, SLC7A6OS, PRMT7, EIF2AK3, ZNF800, USP45, CLIC4, BCAS2, SLC20A1, DENND10, SELENOI, COMMD1, ADGRF3, ATP5PO, LIN7C,
FYRD1, RPA2, ZSCAN30, RLF, PTCD3, POLR1A, PCNA, EIF4G2, ACTR3, SNRPD2, QPCTL, LYPLAL1, KANSL3, FER1L5, ZNF124, DRG1, AKIRIN1, ADARB1, GPATCH3, GMCL1, NAGK, SDHAF4, PLEKHB2, TET1, ZRANB2,
SERF2, PSMD8, WASL, NDUFS5, TBP, RPLP1, PSMB1, KDM2A, PLK3, CCNL1, ARL5A, JUP, ZNF708, AP3B1, ZNF595, ZKSCAN8, ABI1, RPP21, GLCE, STAM, MTX2, BPGM, URGCP, UBE2D4, CDC42,
ZWILCH, ZNF394, ZKSCAN5, YARS2, SLIRP, RTL10, RPL4, MRPS17, GNB1L, ALKBH1, INTS13, FGFR1OP2, SAMD4B, SELENOT, MTLN, CDKAL1, TPCN1, DRC10, AKIRIN2, SETD9, POR, CCT4, RIMOC1, KPNA2, H2AZ1,
DNAJB14, TBCC, CHURC1-FNTB, CHURC1, BICRAL, RPAP3, OIP5, NUSAP1, LUC7L, PDIA3, NUDT15, PBLD, HNRNPH3, MORC3, SELENOW, PSPC1, POC5, KIDINS220, MED17, SLC3A2, SRSF3, MYSM1, FOCAD, LATS1, WDR45B,
VPS26A, MTRNR2L8, AP3S1, LUC7L3, SLC25A33, RPS24, POLR3A, PANK3, OLA1, GTPBP10, BTG2, RAP1B, PTPN6, CKS2, C12orf57, ACAP2, ZNF2, SAP30, RPL37A, NIPBL, KDM3A, SFN, LRRC37A3, UGP2, SLC25A5,
PNPT1, WDR33, PIBF1, DIS3, YWHAQ, NUP42, CCDC66, CALM2, RAB10, ZNF254, UBR3, TRMT10C, METTL5, TOB1, GTF3C3, RPL36A-HNRNPH2, RPL36A, DUS4L-BCAP29, DUS4L, CYB5B, COG5, BTK, TMEM170A, SUPT3H, HMGCS1,
TEX46, KDM1A, FAM187A, EFTUD2, DNAAF19, CBY3, ZNF79, NGLY1, MSX1, MON2, COMMD6, SEC62, PDLIM5, FLNB, TUBA1C, MTREX, DHX29, SLC30A5, SENP5, NKRF, JUN, KHDC4, CRY2, TMEM18, SSR2,
ACTRT3, H4C4, H2BC6, ZCCHC17, SNRNP40, ANKRD13C, NPM1, SINHCAF, ZNG1B, DPH5, ATXN7L2, ANAPC5, ZNF189, SNX30, MRPL50, MRPS35, COP1, USP8, HNRNPH1, CCDC174, ZNF397, RBM7, RBM34, LAMP2, COX5B,
C11orf71, UBE2V2, NUP214, NACA, IMPDH2, FASTKD2, ZNG1C, ZFAND1, MRPS18C, HELQ, STRAP, PRMT9, MATR3, CDC37, KRT8, PPME1, C2CD3, AZIN1, WDR76, RARS2, ORC3, MFAP1, PPP4C, LEMD3, FUS,
FDXR, UTS2R, LUC7L2, PDRG1, G3BP1, HIF1AN, FGFR3, TIMCC, TOP1, RELT, PELI1, PDHX, FRS2, ARID3B, APIP, SCAND3, ILF2, TIMM44, RPL7, RDH10, GRPEL1, SMURF2, SND1, RPS13, RPS15A,
MTFMT, WASHC4, VPS29, RAD9B, DUSP11, DDX18, C2orf78, TOGARAM1, LARP4, KLHL28, FAM186A, ETV5, REEP5, PRMT2, ATP23, RC3H2, DUX4, ARL14EP, RSL1D1, ZNF333, PMS2, AIMP2, ADSL, YIPF6, SNRNP70,
MCRS1, DIMT1, RABGEF1, BECN1, ZSWIM1, RPL31, MED11, GSTK1, CDC37L1, SMAD4, MRPS24, EEF2, ANKRD17, SPTY2D1, TMEM70, ELOC, CRLS1, ZNF317, ZNF784, POLR1H, TMEM267, ZC3H10, RPL41, RPAP2, GLMN,
ZNF675, THUMPD2, EPC1, EIF3B, ANAPC1, EHHADH, FANCL, CACTIN, SNRNP48, MFAP3, FAM114A2, BTBD10, BRMS1L, ITFG2, CTR9, ZNF100, UBE2T, SRSF10, SERINC1, PKIB, ATP5MC3, ZC3HC1, TPRN, TMEM203, NDOR1,
ZNF184, SP2, OSBPL9, OPN3, CHML, PHGDH, ZC3H12A, PRR13, C2orf42, SOD2, DZIP3, CNNM4, CIP2A, STK38, USP54, TRMT11, PMAIP1, KMT5A, TAF4, NUP85, GADD45A, ZCCHC8, USP48, SIPA1L1, FLNA,
API5, ZNF121, ZBED8, RPF2, SPG11, LTN1, KIF2C, ZNF273, ZKSCAN1, MAN2C1, SPDL1, COPS8, CEP120, ADCK5, MTCH1, HEXIM1, USP10, SUMF1, RAB5IF, PSMD2, MICALL2, CFAP20, ZDHHC3, ZC3H8, EXOSC7

Factor: HEY1 (hes related family bHLH transcription factor with YRPW motif 1)
